# Germ Cell Testis Human

Organism: Homo sapiens
Source: Enrichr library CellMarker 2024
Set type: marker genes of a cell type
Resource: http://bio-bigdata.hrbmu.edu.cn/CellMarker/

Genes (16):
YBX1, POU5F1, SYCP3, YBX2, TFAP2C, PRM1, SOX17, FGFR3, TNP1, UTF1, TEX101, DMRT1, DDX4, PRM2, NANOG, ACTL7B
